# Gastric Diffuse Large B-Cell Lymphoma

Organism: Homo sapiens
Source: Harmonizome dataset DisGeNET Gene-Disease Associations
Set type: disease
Association: gene-disease associations curated from genetic association studies
Measurement: genetic association by data aggregation from genome-wide association and other genetic association studies

Genes (8):
BCL10, BCL3, BCL6, CDH1, FAS, FOXP1, GML, TNFSF13B

Link: https://www.disgenet.org/browser/0/1/0/C1335483
